# MYB93 binding targets

Organism: Arabidopsis thaliana
Source: Plant Cistrome DAP-seq (O'Malley et al. 2016)
Assay: DAP-seq on native, methylated leaf genomic DNA
Peaks: 3595
Target rule: peak summit from 1,000 bp upstream to 200 bp downstream of the gene start

Genes with a peak near their start (1244):
AT1G49650, ATOBGM, AT2G26800, MIRO3, AT2G29628, AT1G16210, bZIP6, ACLB-1, J8, AKN2, AT1G47480, EMB3119, AT5G42060, TTG2, AT3G51510, AT5G08250, AT3G17130, EXO70G2, AT2G19680, AT2G05812, EMB2775, SIGA, ACD32.1, OMR1, AT3G59080,
AT1G08050, FOP1, AT4G35980, UBP9, RPA1A, CYP71A28, AT5G40700, AT1G50270, AT3G46410, GLN1.3, AT2G14692, TBL1, TBL30, AT4G27570, AT4G26582, AT1G78110, AT3G60560, SCAR4, AT2G45290, AT5G54585, HTH, AT1G69170, AT1G77520, ESP, AT3G66652,
AR192, AT2G46290, AT3G05602, TSBtype2, AT2G17760, AT2G46850, AT1G01570, AT3G60340, AT2G21430, AT1G30730, AT3G22845, AT5G07475, AT1G78420, CRLK1, PUP3, AT4G13820, AT1G74360, AT1G06470, CHX21, AT1G72240, AT1G20290, EXPA17, AT3G12540, AT4G15820, ORTHL,
AT5G14520, MYB80, GDH1, AT5G01850, PKp3, AT2G47530, AT1G60420, AT5G02580, AT5G36920, AT1G20280, AT1G61240, AT4G25580, CINV1, CCoAOMT1, AT3G19370, GEA6, IQD13, AT3G11285, S6K2, AT1G80520, AT1G64910, PSK2, AT1G47655, PHT2;1, AT5G12420,
RKL1, LAC3, AT2G29210, AT1G35220, AT5G65660, AT4G37420, TPS14, AT1G15430, TRM31, TIL1, GolS10, AT2G17723, AT4G17280, ACLA-2, BCAT-1, B120, AT3G12030, AT2G21200, AT2G28240, AOP3, AT1G67670, AT3G62220, AT3G13760, CHR34, ATU2AF65A,
AT3G56130, MIR839, AT1G15830, AT5G39410, AT1G14230, IAA15, CB5-B, AT1G15270, AT1G25570, CB5-C, AT3G11210, AT1G77855, MFP2, FBH4, KNAT7, AT4G39930, RALF1, AT1G70680, AT3G11100, AT5G16040, AT5G54020, AT5G58640, BIO1, AT2G46300, AT4G02655,
AT4G26940, scpl28, AT3G57620, AT2G29600, AT4G11690, AT4G38080, AT3G28460, JAZ5, AT4G01575, YSL2, AT3G20898, AT2G40113, AT4G08170, DHS1, AT1G52820, NF-YB2, AT1G28815, GSTT2, AT4G26370, AT4G25680, ACR8, AT1G72900, ATKDSA2, PDH-E1 ALPHA, AT4G39756,
AT1G44970, AT3G61490, AT2G22510, AT2G38240, AT1G24388, AT2G44130, AT1G20270, AT3G01580, ECT1, CRL2, AT5G58790, AT4G26380, AT4G25672, KUP6, NF-YC4, AT1G26200, LHCB6, AT3G55580, 4CL2, AT4G26375, AT4G23500, WRKY74, CYP98A3, SMT2, MIR396b,
SAM1, MIR866, PKP-ALPHA, CYP83A1, RHS16, RECQSIM, AT2G29710, ROPGEF6, RUS6, AT1G35830, AT2G45910, F3H, IPK1, KCS10, SNX2b, AT1G05450, AT1G06265, AT4G27190, MMZ2, AT1G29710, AT2G24700, AT1G11785, AT4G26365, LAP5, FRA1,
AT1G05290, AT5G48710, AT2G43640, TBL33, AT2G44250, XTH25, HCT, AGL61, CPK33, VAP27-2, AT1G58170, ABCG2, ATMAP65-6, AT5G61835, EDA4, LCR12, GRX480, AT5G02530, AT2G02550, AT5G38510, CH1, PTR5, AT2G24580, MIR413, SHN1,
AT3G25640, MIR167d, AT2G35580, AHL22, AT1G51650, AT3G58770, AT5G42655, AT1G44191, ABCG1, FAR4, AT3G12590, AT5G45475, AT3G48115, AT3G01880, NUDT16, AT1G63290, IGMT5, AT4G14746, AT1G67635, AT5G57790, AT3G61800, bHLH38, AT1G01115, AT4G35080, AT1G06240,
SUC2, AT1G65560, AT3G45840, AT1G20490, PMI1, WRKY62, AT2G21340, AT3G48840, AT5G53930, GSTF12, PUP6, CHR11, HYD1, AT2G14860, cdc2cAt, APR1, AT4G38690, AT5G34780, AT4G34920, AT5G55980, AT4G28460, AT3G28220, AT1G53345, NHO1, AT1G44990,
AT5G11130, ADT1, AT3G11800, AT2G37680, WOX8, UCC1, AT2G24480, RGLG1, ACLA-1, AT1G78400, AT4G15970, AT1G68860, AT4G34220, ROP1, AT5G03668, AT5G43930, CYSC1, AT3G13228, AT3G44450, AT2G38823, AT4G25670, AT1G09176, CYP77A9, LP1, AT5G39230,
AT3G50685, HCD1, AT5G40510, AT3G25030, AT1G12451, AT2G23690, FLN2, AT3G49050, AT1G01210, CPI1, AT4G05030, CCH, AT4G13680, AT2G25270, GPAT4, AT5G10525, AT1G24330, WRKY43, DHNAT1, AT4G24810, AT1G19715, AT5G53710, AT1G28400, GGP3, AT3G06545,
AT3G03610, AT5G43100, OASA1, AT4G35030, SK20, AT3G49330, AT1G24140, AT1G04300, AT3G24030, RAP2.6, RALFL24, ERF12, ALKBH2, AT5G40570, AT1G66110, SmD3, LAC5, ABCG23, AT1G45231, AT4G24140, AT5G23750, PAL2, AT5G44550, AT5G65687, RWA4,
CEL5, DTA4, AT1G48840, AT5G06540, TSD2, AT2G44430, ATSYP24, AT3G02450, AT1G08040, AT4G32190, AT5G63040, AT1G67148, AT3G20510, CHX9, AT1G06550, BASS2, AT1G03520, AT5G53990, WIN2, AT3G53050, RWP1, AVP1, UBQ3, AT3G01325, AT2G31850,
AT3G54570, AT4G08176, RAB8C, PSK5, AT1G72950, AT3G02880, AT4G26790, AT3G08890, AT3G62590, KPHMT1, AT1G32260, AT3G15940, AT4G28350, AT2G42020, AT5G61190, AT2G22340, AT1G60400, AT3G28216, AT4G28450, CXE12, AT4G21630, FdC1, VPS60.1, CAB1, AT3G47342,
AT2G43800, BGLU17, AT3G43291, AT3G12775, AT3G05600, AT3G13820, AT5G24810, RIN4, AT2G22370, AT5G42310, DDL, J20, CBL3, CER10, AT2G25355, AT1G75180, SPPA, AT2G33850, AT3G17570, TMK1, FER, AT1G19660, AT5G24760, AT1G11850, WRKY15,
AT5G07570, AT5G43190, TBL20, CCR1, AT3G48020, AT4G33565, AT4G11020, AT2G24140, AT2G43160, AT2G01023, AT1G53265, RTFL15, AT1G67700, AT3G61270, AT2G21120, 4CL1, AT5G44350, AT5G14035, AT1G70130, MTHFR1, AT2G28770, AT1G06000, AT5G05640, AT5G11650, AT2G04220,
AT4G06599, AT2G43386, AT1G73655, AT1G16220, CIPK2, AT5G44730, AT3G51270, AT1G35180, AT3G02670, AT3G58980, AT5G60710, IDL1, AT4G36945, AT1G68270, ASD1, SUB1, AT2G37690, MAPR3, AT1G33709, AT1G16350, JAZ10, REP, PLDBETA1, AT2G16760, AT1G78990,
AT2G43137, AT2G46550, MIR835, PSD3, AT2G22890, AT2G24470, AT1G26160, AT5G01849, AT1G28680, AT5G45470, AT2G42130, AT5G43530, AT1G55980, DGL1, AT1G18320, AT3G15010, CER4, RABA3, AT2G43420, AT3G44230, AT1G48990, MAT3, ATG8G, AT1G01350, NAC058,
ADSS, AT1G54540, AT2G38500, AT5G22270, AT1G77660, AT1G53340, AT3G17070, AT3G48180, AT4G12220, AT4G22470, AT1G31490, BIL4, AT3G04780, AT1G66810, WRKY39, AT3G04590, NFXL1, AT3G50682, AT1G07450, AT4G33620, DML2, AT2G01600, AT3G27500, AT4G22110, AT5G15790,
AT2G03821, AT2G31810, AT5G62580, AT3G45710, AT3G05320, AT1G30750, AT1G58070, EIF4G, AT3G01710, AT3G15830, AT3G23460, AT1G33710, MIR159a, AT3G61678, AT1G26761, AT3G51660, AT1G56230, AT4G25320, CYP86B1, AT2G42760, AT2G22345, LTA2, IBH1, NAC014, UXS6,
AT2G36290, AT3G26950, AT5G14150, AT4G15120, AT1G69630, AT1G22410, ADT6, AT5G14160, MYB84, SAD2, TET3, AT2G44735, AT3G21330, AT2G41040, CKL2, AT3G45580, AT3G06390, AT3G26760, MIR869, AT4G24130, MYB33, P40, AT2G36881, AT3G50280, AT5G54300,
CIPK18, AT5G51780, AT1G76065, CP12-3, AT1G73885, AT1G15280, FLS3, ATA1, AT5G47635, AT2G23700, AT1G23710, AT2G29040, LIP1, AT1G75166, AT4G05620, TRP1, EMB1135, VAMP725, CUL2, AT4G37290, ZFP8, ERF71, AT1G47280, AT5G27890, ABCG16,
AT2G38152, DHAR1, ARAC5, AT2G24310, AT1G20220, GRF12, AT4G12230, DFR, AT2G22530, MYB3, AT1G12650, AT1G20370, FIS2, AT1G11360, AT1G55210, AT1G02110, AT1G20040, AT1G24735, RPS2, XBAT34, PnsB5, AT5G23240, AT3G44850, LAC16, AT4G38040,
LysoPL2, AT5G55340, AT1G77500, NS1, AT1G75163, AT5G28500, AT5G14360, PKL, AT3G01810, SCO2, AT1G76290, AT1G72230, AT5G19485, OCT1, DRL1, AT4G08210, AT2G37070, TIR, AT2G36210, AT1G66820, AT5G39900, AT2G28940, AT1G24560, AT5G25320, PRP2,
CBR, ABCG6, AT1G65180, JMJ18, AT2G35380, AT1G10900, AT1G71015, AT1G35250, AT5G38790, MIR171c, AT5G47710, AT2G24030, PAL1, AT4G13400, VPS45, AT1G07795, AT5G17090, MEE32, GLB1, AT5G15880, AT5G40710, AT4G15960, AT3G24068, AT5G62210, AT1G12460,
AT1G36070, RAN4, CDS4, SUT4, LPLAT1, AT2G17600, AT1G14170, AT4G32050, PMEPCRF, KAB1, AT5G51910, AT3G27570, UBQ9, AER, KCS1, AT3G11490, AT5G55860, PRMT3, ABA4, AT3G16710, AT3G45490, AT1G22470, AT1G64850, ABCG10, AT1G77370,
AT3G54680, AT3G13226, MIOX1, AT1G15420, AT2G30850, AT1G13195, AT2G38890, APG1, AT3G51700, MPK19, UBP19, AT3G27200, AT1G14430, ROP2, MEE60, GASA1, AT5G32450, AT4G21926, NF-YC7, AT4G32140, AT5G15200, AT3G33528, MSD1, AT2G14255, HCS1,
AT1G63140, AT5G16720, WAK4, AT1G53780, AT5G53240, CYP704B1, AT2G44630, AT3G10060, NRT2.6, MLO11, SPL7, REV3, scpl10, AT5G10160, AT2G44730, ABCG20, AT2G20921, AT1G69190, AT5G14980, AT1G12423, AT5G53150, NRT2.3, AT1G21420, AT5G55750, AT3G02960,
AT2G37900, NF-YC1, AT3G54085, AT4G39530, AT1G46840, AT1G12000, BCE2, GulLO4, EXP3, AT5G66580, AT3G51710, AT1G29880, AT5G38520, UGD2, AT1G22980, AT5G66120, AT4G32272, MYB32, AGP19, AT5G27889, ABCB20, NF-YC9, PHB5, ICU2, AT3G22540,
AT1G31935, SYP122, AT1G62190, GPAT7, AT1G74460, AT3G61680, AT5G15820, AT4G11680, AT2G18600, AT2G43375, AT5G05060, ALDH3H1, TLP1, NADP-ME4, AT5G47130, GSTU20, cPT5, MEF22, ACLB-2, LACS9, LpxK, AT3G13590, AT5G07571, AT2G44760, AT4G35170,
ISA3, AT2G47370, AT1G15290, AT1G36675, AT5G02540, KCS16, MS2, APPR6, MAC3B, YUC11, LBD11, AT5G35480, AT2G31090, AT1G48830, AT2G27940, AT2G47380, SAM-2, AT1G76070, AT5G58375, AT3G11780, AT3G47610, AT3G22620, WRKY56, AT2G37670, SESA1,
AT5G47400, CRK12, cICDH, NF-YA6, AT5G58000, AT2G05920, AT5G56480, AT5G29054, AT1G63870, AT3G52285, GulLO3, AT1G35516, AT2G47895, UMAMIT36, EMB1586, AT1G25460, AT3G50400, AT3G45680, ABCI12, AT3G24070, NAC010, AT4G25030, AT1G55928, AT2G34210, AT5G51530,
G18F, AT5G46140, AT2G14520, AT4G27130, AT3G55573, SNOR108, AT5G48530, AT3G09320, AHP3, PREP2, CCD1, AT1G21540, GATL10, AT1G56310, AT4G12870, AT2G34590, AT5G37485, AT1G21530, NAC096, AT1G75190, ETFQO, AT3G04360, ERD2B, ARR3, MBP2,
AT1G63230, ZAT6, CAT2, AT5G16920, ATR2, AT4G39970, AT4G22753, C4H, HHP1, AT2G36295, AT3G13660, AT5G46080, AT1G03700, AT5G10350, AT4G01023, AT1G52490, PROPEP3, ftsh7, AT2G40116, AT5G55970, AT1G73240, AT4G13450, CNGC18, AT5G58540, NPGR2,
WRKY24, AT5G16250, AT5G53720, AT5G56610, AT1G59453, AT2G43138, AT2G41170, AT3G44700, AT3G33530, DMS11, AT2G36440, AT3G09980, AT2G42990, EXPA25, KCR1, AT5G19590, CYCJ18, AT5G58400, AT4G24975, MTHFR2, ZFN1, AT1G05270, RGTA1, HOL2, AT2G32190,
PTAC18, AT1G18735, AT3G52790, AT1G03390, SKdZeta, AT1G73980, PRA1.G2, FT, AT1G05136, AT4G29970, LPR1, AT4G26580, AT2G28410, GUN1, AT2G31800, ALDH2B7, NEK5, KAT5, MMH-1, AT1G70810, AT1G29700, AT4G33160, CYCP4;3, SSL1, EMB1144,
PAO4, AT4G27020, bZIP3, AT4G38030, ACYB-2, AT1G07220, CNGC16, AT5G61865, DET1, AT4G40045, ALDH10A9, AT2G40802, HSL2, AT3G25795, AT1G29070, AT5G23170, AT5G22920, ADT4, CYP82F1, MYB42, 4CL3, AT1G26218, AT2G07190, AT5G17160, AT2G44230,
AT5G38310, AT1G03820, ZAT11, POLA2, AT2G25970, AT5G03120, AT3G19360, AT3G53960, RPT3, AT1G75400, LAC13, AT2G35585, ATCSLB05, RCI2B, AT3G08630, AT3G17500, AT1G24320, DJ1F, CDKD1;1, AT1G04140, MYB43, AT3G22121, ATRAD17, AT5G20500, AT1G54775,
chx28, AT4G13100, AT5G19060, AT3G24840, SCRL5, BHLH101, THO5, AT1G50691, AT2G26750, AT3G49320, AT3G45850, AT4G33960, AT4G29030, ABCI11, AT3G51230, AT2G04400, AT1G64610, SGB1, AT4G36610, PSF2, GATA17, AT5G14470, AT2G10975, AT1G58060, AT3G26750,
MOT2, AT3G22600, BCDH BETA1, AT2G01010, AT1G06560, AT3G56230, GPX2, SCRL11, MYB67, AT1G75800, AT4G09810, AT2G18770, AT3G04560, AT1G02420, AT1G74790, POB1, PUP8, AT5G11020, SOT16, AT3G02460, AT5G53730, PBL1, AT5G27470, AT1G61795, AT1G35181,
NSP1, BZIP17, EMB2745, AT3G03700, AT2G21100, TSB1, AT5G63480, AT5G50175, AT1G75370, SK42, WAKL6, AT5G26731, ASF1B, RAD52-2, AT4G34550, AT1G56320, MEF9, FRO8, LACS3, AT2G45120, AT1G07460, PAS1, FLA1, AT1G48570, AT5G58920,
KCS20, PLP8, AT5G47700, AT3G10590, AT3G03940, AT5G50370, AT5G60580, PANK2, AT5G55320, GUT2, STP12, AT1G61670, AT2G42060, AT1G17430, AT4G10510, AT1G72700, IMS1, AT4G26483, AT3G01980, TT4, NUDT11, FOLK, AT1G20816, AT2G18560, PDLP4,
AT1G06010, AT2G15300, AT4G20390, AT1G14225, CLPP4, CESA5, AT1G26500, AT2G45300, AT4G34800, HMGB5, SPS1F, AT5G03250, PBRP, PSBP-1, AT5G05945, ACR6, PEX3-1, UMAMIT37, TPR8, MYB89, AT1G15405, AT4G20840, SAPX, AT4G02370, IQD3,
TSK, LACS2, OFP15, AT3G46680, AT3G07010, AT5G40340, AT3G18950, AT3G28600, UMAMIT45, AT1G34350, ACBP6, PAS2, scpl29, AT3G25855, ZF3, GRP20, AT3G22142, AT2G48130, AUG5, AT1G66530, ASP4, AT2G33650, AT1G75760, AT5G22450, AT1G19190,
AT3G50350, AT3G14960, ULI3, PRP39-2, AT3G16940, FRA8, SK2, AT5G37490, AT1G19170, AT5G24820, AT5G13900, AT2G27285, AT4G39040, AT5G02670, AT1G73900, AT1G23330, NAS4, AT2G23450, HOS10, LPAT2, UGT84B2, FaTA, RS40, AT3G62097, AT5G15870,
SYP61, AT4G40085, rps15ab, AT4G24070, AT5G12400, AT2G43390, YLS5, AT1G78180, RFC3, AT1G52155, TLP18.3, GSTF9, OFP5, KCS13, AT4G05040, SRC2, EXL4, CYP710A2, AT4G39320, AGP9, WRKY66, QRT3, QWRF8, RANGAP1, SS2,
AT1G15770, AT2G14870, FADA, AT5G60060, AT2G37200, BPC6, CSA1, ELC, AT4G01730, AT1G76550, AT2G30985, ABCG26, DUF4, AT1G68850, CYP86A8, AT3G29630, AT5G14990, P1R1, SEN1

Family: MYB
Product: myb domain protein 93
GEO sample: GSM1925483
